# chylomicron

Organism: Homo sapiens
Source: Harmonizome dataset GeneRIF Biological Term Annotations
Set type: biological term
Association: gene-biological term associations from literature-supported statements describing functions of genes
Measurement: association by literature curation

A large lipoprotein particle (diameter 75-1200 nm) composed of a central core of triglycerides and cholesterol surrounded by a protein-phospholipid coating. The proteins include one molecule of apolipoprotein B-48 and may include a variety of apolipoproteins, including APOAs, APOCs and APOE. Chylomicrons are found in blood or lymph and carry lipids from the intestines into other body tissues. (Gene Ontology, GO_0042627)

Genes (14):
ABCG5, ABCG8, ALPG, APOA1, APOA4, APOB, APP, CD40, IL1B, LPL, LRP1, MTTP, NPC1L1, SAR1B
